Transcription factor: FOXA1 (forkhead box A1)
Species: Homo sapiens
Database: ChEA3 tissue library, brain
Content: genes co-expressed with the factor in samples of this tissue

Co-expressed genes (300):
FOXA2, CFC1, SPON1, NTN1, SULF1, CFC1B, TFF3, FERD3L, ALCAM, F5, EFNB3, SULF2, DDC, SLIT1, SERPINF2, CDHR3, SERPINA12, CD36, VAT1, TH, CACNA1H, SERPINF1, CHPF, SLC18A2, CORIN,
COL18A1, CNMD, FOXJ1, PLD3, CGA, SLC6A3, NKX2-8, PEG10, PITX2, WDR6, KLHL1, LMX1A, ADAMTS15, DYNLT5, IGFBP5, BHLHA15, NFE2L1, ALDH1A1, GANAB, PRKCSH, DRC1, GALNT3, SCARF2, SSTR1, GOLGA6A,
OBSL1, AREG, EN1, LAMB3, LMX1B, IGFBP2, MST1R, SFN, TPH1, C19orf33, MCIDAS, KRT8P18, PPAN-P2RY11, CHRNA4, DRD2, SPAG6, BAG6, TAGLN2, NTSR1, TMEM255A, KRT7, SLC4A2, TRABD2B, GOLGA6D, PAM,
GRAMD1A, PADI1, SPINT2, PDIA3, MAPK15, TRIM77, SELL, PLPPR3, BMP1, SLC39A8, ZNF227, AC002543.2, SLC38A10, SHH, PTPRO, FLNB, CIMIP1, GPRC5A, P4HB, PAPSS2, VSTM2L, SLC18A1, CACNA2D2, BCL9L, SBNO2,
PDZD8, KRT80, RGL2, CELSR1, PCDHGB6, PLTP, PRR29, DDR1, GABRR1, GLYATL3, BCAM, TAFA3, PYGL, AKT1, FLII, PTPRF, FEV, RPS2P5, GRN, SV2C, LAMB2, MLNR, SLC16A3, CAPNS1, GJB3,
NLRP1, TRNP1, MYEOV, GAL, ADAMTSL1, GJD3, MTND4P12, MISP, CACNG6, SF3A2, XBP1, BAIAP3, PITX3, RAVER1, SSTR5, UBA1, CIMIP2C, RP13-1032I1.10, ARMC3, PKN1, MT1B, RHOF, RHOD, KRTAP2-3, MKLN1,
SACK1H, GFRA1, PKM, EGLN3, SHC1, FLNC, CALR, TMPRSS6, CANX, SPATA31D1, ODAD1, GASK1B, SLC75A1, GPRC5C, BSG, GUCY2D, SDC2, MMP15, RET, CMIP, EIF5A, SLC44A2, SEMA4B, KLHDC8B, TMEM259,
RP11-40A7.2, SPDEF, OCRL, CERS2, GBE1, EMC10, PBX1, AGTR1, RP11-757G14.3, SLC39A7, PRR14L, GALNT2, ACADVL, RP11-986E7.2, IRS1, TRIM28, TRAF7, CCL5, PLEKHG4, ABCA7, TXLNB, STXBP2, STRN4, GOLGA6B, AC234582.2,
TIMP2, MGAT4B, MUC5AC, SHC2, TUBB4B, OTOL1, ZYX, VARS1, PRSS22, RSPO4, FBRS, PLXDC2, AGRN, UCHL1, SLC35D3, ANTXR1, GOLM1, MAGED4B, CYB5R1, RPLP0P7, FADS2, WLS, ALPK3, HEPACAM2, PCSK1,
ATP2A3, PFN1, ASB5, SDC1, DTHD1, GBF1, ATXN2L, PLXNB2, LSR, MAZ, GNB2, GALNTL6, THBD, NKX2-4, LRP10, PLXNA1, ARHGDIA, ACHE, SLC34A3, CHGA, RP11-404K5.2, LASP1, SCG2, CCDC78, TMEM238,
MEST, NR4A2, GIPC1, POMC, ICAM1, G6PD, APLP2, MAP6, LGALS3BP, PRRC2A, LRRC3C, LRP5, RSPO2, OTOP3, VANGL2, CAPN1, EIF4G2, MED15, SLC7A5, CNIH2, MAGED4, KCNJ6, DCAF15, NCSTN, C11orf86,
COL2A1, TESK1, SHISA5, CYB561, SIPA1L2, TAC1, HYOU1, ITPR3, PCDHGB4, CFAP90, ALDOA, PXN, CACNG4, CNTN4, TUBA1C, IRAK1, MYO1C, SELENON, EFCC1, NFKB2, FOXD4L4, SLC16A13, TLE6, PGAP6, ACTN4
